TSH-secreting pituitary adenoma
Homo sapiens, Orphanet rare diseases and associated genes

A rare, functioning, pituitary adenoma characterized by the presence of a pituitary mass associated with high levels of circulating, free, thyroid hormones in conjunction with normal to high levels of TSH and unresponsiveness of TSH levels to TRH stimulation and T3 suppression tests, typically manifesting with signs and symptoms of mild to moderate hyperthyroidism (e.g. goiter (most frequently observed), palpitation, excessive sweating, arrhythmia, weight loss, tremor) and/or tumor mass effect (such as headache, visual field defects, hypopituitarism). Occasionally, cosecretion of prolactin and/or growth hormone may cause galactorrhea and/or acromegaly.

Identifier: ORPHA:91347
Parent terms: is a Functioning pituitary adenoma; is a Hyperpituitarism

Associated genes (1):
- CDH23 (cadherin related 23): major susceptibility factor, PMID:28413019
